# GO0005847 mrna cleavage and polyadenylation specificity factor complex

Organism: Homo sapiens
Source: miEAA, miRWalk GO mature

microRNAs (37):
hsa-miR-1226-3p hsa-miR-17-5p hsa-miR-93-3p hsa-miR-222-3p hsa-miR-186-5p hsa-miR-93-5p hsa-miR-1301-3p hsa-miR-193a-3p hsa-miR-331-3p hsa-miR-708-5p hsa-miR-129-2-3p hsa-miR-132-3p hsa-miR-193b-3p hsa-miR-183-5p hsa-let-7b-5p hsa-miR-744-5p hsa-miR-18a-5p hsa-miR-92a-3p hsa-miR-324-5p hsa-miR-769-3p hsa-miR-615-3p hsa-miR-503-5p hsa-miR-324-3p hsa-miR-197-3p hsa-miR-1-3p
hsa-miR-21-5p hsa-miR-484 hsa-miR-30a-5p hsa-miR-375-3p hsa-miR-652-3p hsa-miR-155-5p hsa-miR-18a-3p hsa-miR-26a-5p hsa-miR-149-5p hsa-let-7c-5p hsa-miR-124-3p hsa-miR-342-3p
